Organism: Homo sapiens
Source: miEAA, miRBase Seed family mature

microRNAs (2):
- hsa-miR-1301-5p
- hsa-miR-6502-5p

microRNA set: GCUCUAG
